Programmed Cell Death and Cell Engulfment WP2231
Caenorhabditis elegans, WormEnrichr library WikiPathways 2018

Set type: genes taking part in a curated pathway

Genes (18):
ced-1, ced-4, tra-1, egl-1, ced-5, ced-3, ces-2, eor-1, ced-9, ced-2, psr-1, ces-1, hlh-3, ced-6, hlh-2, eor-2, ced-7, ced-10
